Organism: Rattus norvegicus
Source: Gene Ontology annotations
Aspect: cellular component
Evidence codes: IEA electronic annotation

Genes annotated directly (2):
- Polr3b: part of, IEA
- Polr3h: part of, IEA

Further genes annotated to more specific terms (118):
Polr3gl, Rtf1, Paf1, Polr2d, Taf7l, Polr2f, Polr2e, LOC134483577, Prim1, Taf8, Skic8, Gtf2b, Ctr9, Pola2, Gtf2h1, LOC134483182, Polr3d, LOC134483256, LOC134483489, Myzap, Crcp, Tada3, LOC134483148, Polr2sl1, Polr2m,
LOC120103497, Gtf2h5, Polr2k, Twnk, Polr3k, Taf9b, Leo1, ENSRNOG00000068380, Taf11l1, LOC134483117, Gtf2h3, Taf11, LOC134483217, LOC134483481, LOC134483124, Tcea1, Taf1, LOC134483490, LOC134483257, LOC120098305, LOC134483230, Ccnh, Gtf2a1l, Gtf2h2, Polr2a,
Polr3e, Trrap, Taf8l1, LOC134479640, Polr3f, Cdk7, Taf4b, Taf6, Pola1, Taf10, LOC134483213, Polr1g, Cdc73, Polr1h, Polr1b, Taf4, Mnat1, Polr2i, Gtf2e1, Ercc2, LOC134483254, LOC134483125, Taf2, LOC134483184, Polr2c,
Polr3a, LOC134483147, LOC134483598, Prim2, Ercc3, Taf9, LOC134483601, Tbpl1, Taf12, Polr1c, Polr2g, Polr2l, Polr1d, Polr1a, Gtf2a1, LOC134483161, Gtf2f2, Taf13, Pex2, LOC134483149, Polr1e, Gtf2a2, Gtf2h4, Supt3h, Polr3g,
Polr3c, Polr2b, LOC134483171, Taf7, Polr2h, Taf6l, Taf5l1, Slc25a2, Tbp, Polr1f, Gtf2f1, Gtf2e2, Taf5, ENSRNOG00000064241, Polr2j, Taf3, Kat2a, LOC134483586

GO term: DNA-directed RNA polymerase complex
A protein complex that possesses DNA-directed RNA polymerase activity.
Identifier: GO:0000428
Parent terms: is a RNA polymerase complex
Child terms with annotated genes: RNA polymerase III complex (20); RNA polymerase I complex (15); nuclear DNA-directed RNA polymerase complex (101)
